Organism: Homo sapiens
Source: ChEA3 tissue library, fibroblast
Content: genes co-expressed with the factor in samples of this tissue

Co-expressed genes (300):
SFRP4 PKNOX2 TYR MLANA JUN DNAJA4 TSPAN7 PDLIM3 C5orf46 CFH HLA-DRA BHLHE40 CD74 JUND MMP9 HLA-DRB3 SOX10 DCT SELP EPYC COL4A4 BGN ADAMTS12 FBXO32 PLA2G2A
PMEL MYH13 C3 HSPA1A HSPA6 MMP13 IGHA1 IGHV4-39 REPS2 ZFHX3 MYRF RASD1 C11orf96 STUM OS9 IGHG4 MBP PCSK5 SPP1 JUNB PNRC1 CH17-60O17.5 CDH19 CDR1 COL4A3
SORBS2 SYNPO TYRP1 HLA-DRB1 IGLL5 EQTN NCF4 COL10A1 HOXC12 SLC45A2 CXXC4 IRF8 SH3TC1 GAB2 OLFML2B IGKV1-5 TLR4 PLCL1 FNDC1 ZFP36 CH507-42P11.8 IGLV3-21 F5 RNF144A S100B
PCDH10 VCAN DYSF DTX1 IGHG1 IGHV4-59 IGKV3-15 GARIN3P1 IGLV1-40 DAZ1 TGFB3 IGKV1-39 EGR3 IGHV3-73 LEF1 IGKV3-11 IGLV6-57 MOB3B EPDR1 IGKC IGKV1D-39 IGKV2-28 IGHV1-18 GASK1B PLXDC2
HSPA7 IGKV4-1 IGHG2 IGHV1-2 CXCL14 IGHV3-23 SPARCL1 LGI2 NFKBIA BMP8B PDE10A MITF LDLRAD4 IGHG3 IGHV5-51 IGHV3-7 IGKJ4 IGLV3-9 POU3F3 IGKJ1 AC233755.2 IGKV2D-28 PDZRN4 IGKJ2 IGKV3-20
RNASE6 IGHV3-49 IGHJ4 DEFB127 RNF19B IGHV2-5 IGKV1-9 ROPN1B IGLC2 DMRT3 DNAJB1 MIA IGHV3-11 IGLV2-14 IGHV1-58 IGHV1-24 PMEPA1 UBE2U CHST11 IGKV1-27 MMRN1 AGAP2 IGHV3-53 IGHV1-69 IGHV1OR15-2
RARRES1 IGKV3D-15 RP11-294C11.2 IGHJ5 CSF2RB SPI1 CRTAC1 XIRP1 CITED1 PTPRE UNC5C PLVAP RP11-55C6.1 ST6GALNAC2 APBB2 TMEM95 IGHV3-20 IGLJ2 IGHGP RUFY4 AC141272.1 LL22NC03-123E1.5 GEM NR4A1 TMC3
CSRNP1 UBD UBE2QL1 IGLV2-5 SYT14P1 VSIG4 DACT1 OCA2 HES1 CSF1R SOX18 CH17-212P11.4 FOSB ACP5 SESTD1 TNFSF10 CACNA2D1 VGLL4 IGHV1-69-2 TCN1 HIVEP2 FMO1 ITPKB GUCY1A1 MXI1
CMAHP CHST15 IGHV3-30 ZIC5 CD200 LINGO2 TNFAIP3 NFATC2 XKRYP3 SH3PXD2B AP000358.5 CCL14 KIF26B B4GALNT1 CEBPB TSC22D3 COL24A1 KIAA1217 MFAP3L KDM6B MFSD12 ALDH1A2 MLC1 IGKV1-6 SORBS1
SERPING1 COL22A1 IBSP KRT8P28 C2 NFATC1 VEGFA DEFB126 IGKV1-12 NCOA7 BACE2 TYROBP PI15 SLC22A23 ADAM12 TNS1 SH3RF2 CD244 MICAL2 ANTXR1 ARC PLAA HLA-DRB4 MNDA SPSB1
EGLN3 NRXN2 TNFSF11 CILP PPFIBP1 SLAMF8 DIPK1C TNFRSF14 IGKV1-33 CHSY3 GBP2 ITGAV RP11-578F21.4 TEX101 PER1 ONECUT1 RPL5P16 SPOCK1 SLCO1C1 ST3GAL4 GLIS3 GOLM1 CCR1 GPR174 MLXIP
ATF3 CDK4 ASPN CABLES1 FNIP2 MMP7 IFT74 SPON1 PFKFB3 CCL21 IER3 SIK1 UBE2H CXCL2 SNX10 RIPK4 APOD SORT1 SLED1 STXBP1 FOXO1 NPPB SELE TANC1 AFF4

Transcription factor: BHLHE41 (basic helix-loop-helix family member e41)
